Disease: autosomal dominant auditory neuropathy 3
Species: Drosophila melanogaster
Database: Alliance of Genome Resources disease annotations
Description: An autosomal dominant nonsyndromic deafness characterized by progressive hearing loss with inability to discriminate speech but preserved sensitivity to sound, preservation of outer hair cell function and abnormal or absent auditory brainstem responses and that has material basis in heterozygous mutation in the TMEM43 gene on chromosome 3p25.1.
Identifier: DOID:0112373
Synonyms: AUNA3
Parent terms: is a autosomal dominant nonsyndromic deafness; is a Auditory Neuropathy
Evidence codes: IEA electronic annotation

Associated genes (1):
- Tmem43 (Transmembrane protein 43): implicated via orthology, IEA based on TMEM43 (Hsa)
